# GO0004528 phosphodiesterase i activity

Organism: Homo sapiens
Source: miEAA, miRWalk GO mature

microRNAs (6):
hsa-miR-940, hsa-miR-17-5p, hsa-miR-935, hsa-miR-185-5p, hsa-miR-99a-5p, hsa-miR-100-5p
